# mitochondrial protein catabolic process

Organism: Schizosaccharomyces pombe
Source: Gene Ontology annotations
Aspect: biological process
Evidence codes: IGI genetic interaction; ISO sequence orthology; TAS traceable author statement

The chemical reactions and pathways resulting in the breakdown of a mitochondrial protein. This process is necessary to maintain the healthy state of mitochondria and is thought to occur via the induction of an intramitochondrial lysosome-like organelle that acts to eliminate the damaged oxidised mitochondrial proteins without destroying the mitochondrial structure.

Genes annotated directly (3):
- sdd3 (metallopeptidase): involved in, TAS PMID:16849325
- lon1 (Lon protease): involved in, IGI with mpa1 PMID:28334955
- mgr3 (TPR repeat-containing protein): involved in, ISO

Identifier: GO:0035694
Synonyms: catabolism of mitochondrial protein; degradation of damaged mitochondrial protein
Parent terms: is a protein catabolic process; part of mitochondrion organization
